Organism: Homo sapiens
Source: miEAA, NPInter mature

microRNAs (4):
hsa-miR-139-3p, hsa-miR-365a-3p, hsa-miR-365b-3p, hsa-miR-3681-3p

microRNA set: NONHSAG018004
